Organism: Danio rerio
Source: Gene Ontology annotations
Aspect: biological process
Evidence codes: IBA biological aspect of ancestor; ISS sequence or structural similarity

Genes annotated directly (2):
- naa50 (N-alpha-acetyltransferase 50, NatE catalytic subunit): involved in, ISS
- sgo2 (shugoshin 2): involved in, IBA

GO term: mitotic sister chromatid cohesion, centromeric
The cell cycle process in which centromeres of sister chromatids are joined during mitosis.
Identifier: GO:0071962
Synonyms: centromeric mitotic sister chromatin cohesion; mitotic sister chromatid cohesion at centromere; sister chromatid cohesion at centromere at mitosis
Parent terms: is a mitotic sister chromatid cohesion; is a centromeric sister chromatid cohesion
